Organism: Homo sapiens
Source: miEAA, NPInter mature

microRNAs (2):
hsa-miR-125a-3p hsa-miR-140-3p

microRNA set: NONHSAG026703
